colorectal carcinoma
Homo sapiens, Rat Genome Database disease ontology annotations

A colorectal cancer that arises from the colon or rectum and invades through the muscularis mucosa into the submucosa.

Identifier: DOID:0080199
Synonyms: colorectal carcinomas
Parent terms: is a carcinoma; is a colorectal cancer
Child terms with annotated genes: colorectal adenocarcinoma (3213)
Further genes annotated only to more specific terms: 3182
Evidence codes: HDA high-throughput direct assay; HEP high-throughput expression pattern; IAGP association of genotype and phenotype; IDA direct assay; IEP expression pattern; IMP mutant phenotype; ISO sequence orthology; ISS sequence or structural similarity

Genes annotated directly (70):
- BRD7 (bromodomain containing 7): severity, IEP PMID:23215825
- SELENOS (selenoprotein S): IEP PMID:30469315
- PSMB9 (proteasome 20S subunit beta 9): IEP PMID:14750179
- SEPHS2 (selenophosphate synthetase 2): IEP PMID:30469315
- BRCA2 (BRCA2 DNA repair associated): IEP PMID:11497291
- SELENOP (selenoprotein P): IEP PMID:30469315
- RAC1 (Rac family small GTPase 1): ameliorates, IMP PMID:23559092 | exacerbates, IEP PMID:25529012; IEP PMID:30064309
- CALU (calumenin): IEP PMID:18776587
- ARID1A (AT-rich interaction domain 1A): onset, HEP PMID:24925223
- BMI1 (BMI1 proto-oncogene, polycomb ring finger): IDA PMID:14732230
- CAT (catalase): treatment, ISO PMID:29229353
- SOCS1 (suppressor of cytokine signaling 1): ISO PMID:16717119
- SELENOH (selenoprotein H): IEP PMID:30469315
- BIRC3 (baculoviral IAP repeat containing 3): ameliorates, IMP PMID:30630498
- EFNB2 (ephrin B2): ameliorates, IMP PMID:26494468
- MSH6 (mutS homolog 6): IAGP PMID:9401011
- XPO1 (exportin 1): disease progression, IEP PMID:31870117
- IL6 (interleukin 6): treatment, ISO PMID:29229353
- ANTXR1 (ANTXR cell adhesion molecule 1): treatment, IDA PMID:19528090
- EZH2 (enhancer of zeste 2 polycomb repressive complex 2 subunit): IEP PMID:30214616
- IL2 (interleukin 2): treatment, ISO PMID:29229353
- IKZF1 (IKAROS family zinc finger 1): HDA PMID:24485021
- CA2 (carbonic anhydrase 2): disease progression, IEP PMID:27688658
- PIK3CA (phosphatidylinositol-4,5-bisphosphate 3-kinase catalytic subunit alpha): severity, IAGP PMID:17546593
- ITGB3 (integrin subunit beta 3): severity, IEP PMID:11299820
- CA12 (carbonic anhydrase 12): disease progression, IEP PMID:27688658
- BRCA1 (BRCA1 DNA repair associated): IEP PMID:11497291
- CSF1R (colony stimulating factor 1 receptor): IEP PMID:28675510
- TXNRD3 (thioredoxin reductase 3): IEP PMID:30469315
- NCOA2 (nuclear receptor coactivator 2): ameliorates, IMP PMID:25823027 | disease progression, IEP PMID:19277704
- MYD88 (MYD88 innate immune signal transduction adaptor): ameliorates, IMP PMID:31746347 | exacerbates, IEP PMID:30221070
- GSTM1 (glutathione S-transferase mu 1): IAGP PMID:16886896; IAGP PMID:26909940
- FUBP1 (far upstream element binding protein 1): IEP PMID:25030436
- ERCC6 (ERCC excision repair 6, chromatin remodeling factor): treatment, IMP PMID:28665687
- IFNG (interferon gamma): ISO PMID:16717119
- RARA (retinoic acid receptor alpha): IAGP from ClinVar PMID:25741868
- POLD1 (DNA polymerase delta 1, catalytic subunit): exacerbates, HEP PMID:32567205
- POLE (DNA polymerase epsilon, catalytic subunit): IAGP from ClinVar PMID:25224212
- ACTR2 (actin related protein 2): severity, IEP PMID:14990971
- STAT3 (signal transducer and activator of transcription 3): treatment, ISO PMID:29229353
- PTPRB (protein tyrosine phosphatase receptor type B): IEP PMID:31040266; IMP PMID:31040266
- GSTT1 (glutathione S-transferase theta 1): IAGP PMID:16886896
- XRCC1 (X-ray repair cross complementing 1): susceptibility, IAGP PMID:28638257
- ACTR3 (actin related protein 3): severity, IEP PMID:14990971
- MIR152 (microRNA 152): IDA PMID:21327300
- HNRNPM (heterogeneous nuclear ribonucleoprotein M): disease progression, IEP PMID:24381081
- NF1 (neurofibromin 1): severity, IEP PMID:27798892
- CBX7 (chromobox 7): disease progression, IEP PMID:22041561
- GPX2 (glutathione peroxidase 2): IEP PMID:30469315
- SH2B3 (SH2B adaptor protein 3): exacerbates, IEP PMID:31706103
- MBD4 (methyl-CpG binding domain 4, DNA glycosylase): IAGP PMID:10637515
- SMAD4 (SMAD family member 4): disease progression, IEP PMID:26861460
- CXCR4 (C-X-C motif chemokine receptor 4): disease progression, IEP PMID:18803056
- CD59 (CD59 molecule (CD59 blood group)): IMP PMID:12909127
- AKAP12 (A-kinase anchoring protein 12): treatment, IDA PMID:21918680
- SRC (SRC proto-oncogene, non-receptor tyrosine kinase): severity, IEP PMID:11443610
- GPX3 (glutathione peroxidase 3): IEP PMID:30469315
- CHI3L1 (chitinase 3 like 1): severity, IEP PMID:12124825
- STRAP (serine/threonine kinase receptor associated protein): IDA PMID:16778189
- AXIN2 (axin 2): IEP PMID:23702820
- RAD21 (RAD21 cohesin complex component): exacerbates, IEP PMID:30546056
- SMARCC1 (SWI/SNF related BAF chromatin remodeling complex subunit C1): exacerbates, IEP PMID:30144500
- JAK2 (Janus kinase 2): treatment, ISO PMID:29229353
- PHF6 (PHD finger protein 6): IEP PMID:28675510
- TP53 (tumor protein p53): IAGP PMID:29560751
- AGER (advanced glycosylation end-product specific receptor): treatment, ISS PMID:22467055
- MAPK14 (mitogen-activated protein kinase 14): ameliorates, IMP PMID:25548290; IMP PMID:27286263 | treatment, IDA PMID:23624232
- MSH3 (mutS homolog 3): IAGP PMID:9401011
- EP300 (EP300 lysine acetyltransferase): IAGP from ClinVar PMID:15706485; IAGP from ClinVar PMID:28492532
- MT-CO2 (mitochondrially encoded cytochrome c oxidase II): treatment, ISO PMID:29229353
